HIF1A (hypoxia inducible factor 1 subunit alpha) (part 1 of 6)
Homo sapiens, UniBind robust binding sites

Method: ChIP-seq peaks with a well-placed motif match, within 1000 bases of a transcription start site; from most of the collection's experiments

Genes with a site, most supported first (15886):
NAT10, RNMT, MIMS1, KDM4B, KDM3A, PDK1, ENSG00000225205, GBE1, PGK1, POFUT4, ENSG00000279689, GAPDH, RN7SL346P, AC106028.2, AC106028.4, ALDOA, AC093512.1, VKORC1, ENSG00000255439, ALKBH5, INSIG2, BHLHE40, BHLHE40-AS1, PFKFB4, PLOD2,
LRP2BP, ANKRD37, AC123595.1, AC123595.2, ZNF292, LOC124901355, BNIP3L, SDAD1P1, DDIT4, DDIT4-AS1, P4HA1, KAT6B, LDHA, PKM, MPI, ENSG00000286505, NOL3, RIOK3, CATSPERD, LONP1, DARS1, DARS1-AS1, ANKZF1, ATG9A, AL161937.1,
LINC01275, NGLY1, OXSM, LINC00881, ENSG00000289409, CCNG2, SAP30-DT, NCOA7, SEC61G, SEC61G-DT, HILPDA, HILPDA-AS1, ENSG00000273184, KDM4C, CCDC107, RMRP, ENSG00000289123, NIBAN2, STXBP1, TRIT1, PPP1R3C, PSMA1, ENSG00000256206, APOLD1, SRSF9,
BCL2L2, FNTB, NARF, NARF-AS2, ARRDC2, FOSL2, Z82244.2, TBC1D22A, OXSR1, CGGBP1, ZNF654, TMEM45A, RBPJ, FAM13A, NREP, VDAC1, AC008608.2, PNRC1, ARID1B, TMEM248, AC083843.2, ENSG00000289405, NFIL3, RLF, IPO13,
ENSG00000288573, AK4, ENSG00000279430, RNF187, ENSG00000279306, COX20, BX323046.2, VDAC2, RRP12, PGAM1, R3HCC1L, SCD, ENSG00000231188, MXI1, CLPB, ENSG00000255966, H4C16, NUP58, AL590787.1, HAGH, FAHD1, ZNF19, RAVER1, AC114271.1, AC010504.1,
PPP1R13L, PPP4R3B-DT, PPP4R3B, TMSB10, LNPK, ENSG00000237945, CLDN14-AS1, ENSG00000289221, PDXK, MIF, MAFF, TRCR1, CSRNP1, AC092053.2, CPOX, FAM162A, MIX23, XXYLT1, TFRC, PAICS, SPRY1, TMEM144, WDR36, AC008572.1, SAR1B,
SEC24A, UBE2D2, TNIP1, ENSG00000289970, LINC01011, VEGFA, ENSG00000228393, TNFRSF10D, SPIDR, SNAPC3, ENO1, ENO1-AS1, AK2, NDC1, TOMM20, ENSG00000289994, OLMALINC, ENSG00000289301, LINC02709, C2CD3, PPME1, GPN3, FAM216A, TRIM9, MAP2K1,
CLK3, AC100835.1, IMP3, AC105020.6, BCKDK, GPT2, FGF11, ENSG00000272884, SMCR8, TOP3A, B9D1, AC124066.1, MAPK7, AKAP10, P4HB, POLI, ENSG00000277324, TIMM21, FBXO15, CTDP1, CTDP1-DT, AC068473.5, ANGPTL4, WDR62, THAP8,
PCBP1-AS1, SMPD4BP, MZT2A, CTDSP1, AC021016.3, AC114803.1, NCOA5, PFKL, CRKL, EIF3D, TRMU, RPN1, UBE2D3, CISD2, NOCT, ENSG00000248884, PAM, TMED7, TMED7-TICAM2, LOX, TGFBI, PRR7, ENSG00000246334, PLOD3, ZNHIT1,
ZC3HAV1L, ASPH, MIR4470, CA9, MSANTD3, AL353803.4, LZIC, NMNAT1, AL357140.2, CDKN2C, PGM1, DENND4B, ENSG00000289935, ENSG00000228288, AC098934.4, PPFIA4, GUK1, EGLN1, NDUFB8, ENSG00000255339, NEAT1, ENSG00000290057, USP28, ETS1, MIR6090,
ITFG2-AS1, ITFG2, ENSG00000258325, ENO2, CDK4, CNOT2, PRANCR, RAB21, ARL6IP4, ERO1A, WDR89, LOC105370532, ZBTB25, ZBTB1, ZNF770, MFAP1, ZNF598, HCFC1R1, THOC6, TLCD3A, KCTD11, EIF4A1, ENSG00000264772, ENSG00000288748, ENSG00000288929,
RNF227, WSB1, MIR4522, ENSG00000227036, MGAT5B, AP002478.2, ZNF562, PPAN, PPAN-P2RY11, KCNN1, KXD1, GYS1, RUVBL2, PPP2R1A, TMEM18, TMEM18-DT, HK2, HK2-DT, LINC01291, DDX18, Y_RNA, FAM117B, TNS1, ABCB6, AURKA,
CSTF1, ATP5PO, BRK1, NCKIPSD, SPICE1, ENSG00000285943, SLC25A36, ENSG00000289885, DRC9, LMLN, GRPEL1, AGGF1, ENSG00000285000, FAM174A, FAM174A-DT, FEM1C, DTWD2, C5orf15, PRELID2, ARHGEF37, CNOT8, FAXDC2, TBC1D32, ENSG00000242073, POM121C,
YWHAG, PRKRIP1, ENSG00000290830, PNPLA8, SAMTOR, EIF4EBP1, DENND1A, ENSG00000227634, MNMIP1, SMAP2, SLC2A1, SLC2A1-DT, LOC101926907, ENSG00000290013, JAK1, ENSG00000288804, AL513166.1, ADAR, RIT1, CDC73, IBA57, IBA57-DT, ENSG00000290535, SEPTIN7P9, HK1,
DEAF1, MRPL17, CCDC86, AP000777.2, ENSG00000278144, SPCS2, XRRA1, TSKU, TSKU-AS1, TPI1, FAM234B, ARID2, ENSG00000289229, SLC38A4-AS1, CISTR, ZC3H10, STAT6, SLC35E3, DENR, WDFY2, HIF1A-AS3, ACOT6, ENSG00000276141, ENSG00000290399, SPRED1,
AP4E1, ENSG00000273674, MINDY2, MINDY2-DT, PRMT2IP, IFT38, XPO6, RPH3AL, ENSG00000262294, ALDOC, CASC3, PTGES3L-AARSD1, RUNDC1, PTGES3L, KANSL1, KANSL1-AS1, NME1-NME2, NME1, WDR45B, ENSG00000279613, ESCO1, NEDD4L, DUS3L, ADGRL1, SYDE1,
SLC35E1, LOC105372295, EXOSC5, BCKDHA, LOC93429, IGFL2-AS1, PIH1D1, ZNF432, AC011468.5, ZNF581, MZF1, RPL23AP79, PCBP1, WDR54, ENSG00000159239, C2orf81, MTLN, IFT70A, ZCCHC3, EPB41L1, CTSA, NEURL2, MRPL39, ENSG00000159216, SLX9,
LINC01547, HDHD5, HDHD5-AS1, PES1, LGALS1, SCAP, IP6K1, RABL3, GTF2E1, DIPK2A, SIAH2, ENSG00000289005, ALG3, EEF1AKMT4, EEF1AKMT4-ECE2, ENSG00000290021, ENSG00000289385, ENSG00000249673, HERC3, UFSP2, CFAP96, PAIP2, DDX41, TRIM52, ENSG00000248275,
NRN1, AL136131.3, PNISR, ENSG00000228506, RPF2, TFB1M, RSPH3, TAGAP-AS1, POM121, EIF4H, LINC03009, SDHAF3, NAMPT, NAMPT-AS1, CYREN, AC083862.3, AGPAT5, ENSG00000249898, PPP1R3B, NUDT18, STC1, ELP3, LINC03042, PLEKHA2, CHRAC1,
LY6K, VLDLR, VLDLR-AS1, PLIN2, HNRNPK, RABGAP1, ENSG00000286718, LOC124900275, RALGDS, PRICKLE3, UPRT, EOLA1, ENSG00000241489, EOLA1-DT, ENSG00000225880, LINC01128, ENSG00000230021, PARK7, FBXO42, PAFAH2, PHACTR4, SRSF4, FABP3, TXLNA, MMACHC,
CCDC163, HSD52, FGGY, ALG14, WNT2B, SLC16A1, ENSG00000226419, LIX1L-AS1, RBM8A, ENSG00000280778, ENSG00000289565, S100A10, AL450992.1, CLK2, CRABP2, SMYD2, TSNAX, TSNAX-DT, TSNAX-DISC1, ENSG00000287856, RPS15P2, AL355472.2, IRF2BP2, LGALS8, LGALS8-AS1,
PFKP, ENSG00000235410, ENKUR, ZNF33A, DDX50, PTEN, CNNM1, SFXN3, POLL, DPCD, BNIP3, MIR210, MIR210HG, ENSG00000255400, SERGEF, HIPK3, MTCH2, CLP1, FAUP4, RELT, EMSY, EMSY-DT, ENSG00000149557, EI24, STT3A,
TULP3, AC022509.3, INTS13, FGFR1OP2, PTGES3, KRR1, BTG1, ENSG00000245904, APAF1, IKBIP, UBC, MIR5188, GTF3A, AJUBA, MAPK1IP1L, PCNX4, PCNX4-DT, RDH11, ENSG00000289626, MAP3K9, MAP3K9-DT, GOLGA8A, RORA, AC009560.1, ENSG00000254779,
LOC105370947, ENSG00000291159, PDE8A, DET1, ENSG00000173867, METTL26, ENSG00000278987, AC020978.4, CFDP1, AC009163.7, MED11, AC091153.4, EIF5A, SNORD118, ADORA2B, MRPL45, EPOP, PSME3, ENSG00000228782, ENSG00000291120, NFE2L1, NFE2L1-DT, CLTC, AC091271.1, CCDC47,
DDX42, MRPL58, H3-3B, UNK, MIR4738, ACOX1, TEN1, TEN1-CDK3, JMJD6, METTL23, TK1, AFMID, TYMS, ENSG00000176912, AP001178.1, ENOSF1, AP005264.1, DTNA, PIK3C3, TLE6, ZNF653, ENSG00000267477, FBXO17, FBL, SERTAD1,
AC010271.2, AXL, OPA3, HIF3A, AKT1S1, ZNF613, ZNF611, ZNF331, ENSG00000236008, ADAM17, ENSG00000271855, PPP1CB, LOC100505774, SPAST, ANXA4, STAMBP, LOC102724482, RBM43, USP37, CNOT9, PTMA, RNF24, MACROD2, CEP250, PRPF6,
TRIOBP, RPL3, SNORD43, PDCD6IP, PDCD6IP-DT, ZNF589, RASSF1, RASSF1-AS1, SLC25A26, PPP4R2, POLR2H, BCL6-AS1, PGM2, TEC, STBD1, ENSG00000289515, PGRMC2, GUSBP5, TENT4A, OSMR, ENSG00000249740, FOXD1, HSPA9, KCTD16, TRIM41,
MIR4638, WRNIP1, SSR1, JARID2, ENSG00000271888, HLA-V, SRSF3, KLHDC3, MEA1, LOC124901321, SCIRT, LOC105377940, LINC02541, RNF217, L3MBTL3, CITED2, AIG1, ENSG00000276680, BUD23, DNAJC30, SRI, AC003991.1, SERPINE1, IFT56, AC084082.1,
ENSG00000253633, KLF10, ENSG00000253669, AL354707.1, UNC13B, GOLGA1, PHPT1, WNK3, TBC1D8B, RNF113A, NDUFA1, APLN, LINC00629, EOLA2, EOLA2-DT, AGRN, AC254633.1, TAF12, AL360012.1, RNU11, KHDRBS1, FOXJ3, AC099795.1, RPS8, AL592166.1,
SNORD55, LINC02777, ZZZ3, BCL10, ENSG00000223653, RBM15, RBM15-AS1, LAMTOR5, LAMTOR5-AS1, RSBN1, AL137856.1, TRIM33, PTGFRN, AL157904.1, CIART, ENSG00000289041, UBE2Q1, ZBTB37, GAS5, TOR1AIP1, AL353708.3, DDX59, DDX59-AS1, SNRPE, WDR26,
LINC01348, MTR, SMYD3, AHCTF1, ENSG00000285988, BMI1, LINC00839, CTNNA3, AIFM2, CERNA2, LIPA, IFIT5, PCGF5, NOC3L, AVPI1, LZTS2, XPNPEP1, ABLIM1, SEC23IP, STK32C, LRRC27, ENSG00000289518, ENSG00000289919, FADS2, GANAB,
TMEM179B, AP001160.3, PPP1R14B, PPP1R14B-AS1, MALAT1, AP000769.2, RIN1, FAM168A, PAAF1, COA4, SYTL2, PICALM, FUT4, ALG9, FXYD2, AC005906.3, BHLHE41, ENSG00000251151, R3HDM2, R3HDM2-DT, TBK1, TM9SF2, EMC9, SRP54, ENSG00000258704,
RN7SL2, AL627171.1, ENSG00000282885, PYGL, RAD51B, ENSG00000133961, MLH3, AHSA1, VIPAS39, GTF2A1, GTF2A1-AS1, PTPN21, AL162171.1, TDP1, GPR68, AL135818.1, DTWD1, FAM227B, MAPK6, LEO1, USP3, CLPX, MAN2C1, ENSG00000260274, SKIC8,
AC090607.5, POLG, POLG-DT, NR2F2-AS1, CHSY1, CRAMP1, IFT140, ABCA3, ABCA17P, TXNDC11, SGF29, AC020765.2, ATXN2L, AC145285.3, LONP2, ZFHX3, CMIP, MAP1LC3B, VPS53, ZZEF1, CYB5D2, TXNDC17, KIAA0753, LOC122526780, DHRS13,
ENSG00000290928, KRTAP4-2, ODAD4, ENSG00000267446, DHX40, HELZ, ENSG00000266473, AC007448.5, C17orf58, GPRC5C, NT5C, ENSG00000279035, MXRA7, SETBP1, SETBP1-DT, TXNL1, PTBP1, ARHGAP45, MBD3, DOT1L, GADD45GIP1, ZNF276-AS1, ZFP82, PSMC4, SPHK2,
RPL18, DBP, TBC1D17, AC010327.5, AC010327.7, ZNF544, ENSG00000283515, ZNF8-ERVK3-1, ZNF8-DT, ZNF8, ID2, ID2-AS1, BABAM2, RBKS, PPP1R21, ENSG00000272663, CFAP36, MDH1, WDPCP, KRCC1, EIF2AK3, MAP3K2, MAP3K2-DT, MYO1B, MYO1B-AS1,
ZDBF2, LOC124906119, DNAJB2, MIR153-1, STK25, ENSG00000289555, NRSN2-AS1, ATRN, ENSG00000274949, LOC613266, DTD1, NANP, ZNF337-AS1, HM13, GDF5, TCFL5, HEMK2, KCNJ15, CABIN1, PATZ1, ENSG00000213888, RBFOX2, PDXP-DT, PDXP, RBX1,
SLC6A6, SMARCC1, HEMK1, DCAF1, PARP3, RRP9, WDR82, ARF4, ENSG00000272146, ADAMTS9-AS2, CRYBG3, ENSG00000282527, TFG, SLC35A5, ATG3, PFN2, ENSG00000240875, LEKR1, GPR160, LSG1, SLBP, FRYL, LOC100419046, G3BP2, HNRNPDL,
ENOPH1, ADH5, LOC100507053, GAB1, ENSG00000151611, CCDC110, ENSG00000249679, PELO-AS1, PIK3R1, CDK7, P4HA2, AC008438.2, AFAP1L1, NPM1, MIR3912, DUSP1, LOC105377730, ENSG00000289170, LINC01962, ENSG00000250222, TMEM14B, TMEM14B-DT, ENSG00000272162, ZKSCAN8, ZSCAN12,
ENSG00000224157, ABCF1, ENSG00000290047, IER3, AGPAT1, RNF5, MAPK13, HSP90AB1, EEF1A1, TENT5A, SYNCRIP, ENSG00000271793, FOXO3, SLC60A2, SLC60A2-DT, PEX3, ADAT2, TMEM242, ENSG00000271040, QKI, ENSG00000270419, TMEM184A, SDK1, ENSG00000290835, ARL4A,
ENSG00000271253, DNAH11, CYCS, ENSG00000196295, GARS1, LSM5, AVL9, FKBP9, SLC4A2, SH2D4A, ZNF395, BPNT2, MTERF3, PTDSS1, CTHRC1, SLC25A32, DCAF13, NDRG1, UBE2R2, ENSG00000288586, TLE1, TLE1-DT, IARS1, ZNF782, SMC2,
URM1, SURF6, GEMIN8, PIGA, PRDX4, USP9X, UXT, UXT-AS1, ZMYM3, NONO, RPL10, AC245140.2, MTCP1, LOC124903824, DNAJC11, MIR34AHG, LNCTAM34A, PGD, CLCN6, MTHFR, NPPB, RNU5E-1, AL021155.5, ENSG00000288927, SZRD1,
ATP13A2, ENSG00000288636, RHCE, MACO1, PTP4A2, LOC128031832, RIMKLA, ZMYND12, PPCS, PPIH, PRDX1, PRKAA2, JUN, USP1, DOCK7, DOCK7-DT, C1orf52, PKN2, PKN2-AS1, TLCD4, CLCC1, ENSG00000274020, ENSG00000280649, ENSG00000285062, CDC42SE1,
ENSG00000238279, SNAPIN, BCAN-AS2, NUF2, RGS5, LOC127814295, XPR1, STX6, TMEM9, LYPLAL1, LYPLAL1-DT, EPRS1, ENSG00000289057, ENSG00000242147, FAM107B, NEBL, ENSG00000231920, ACBD5, MAP3K8, ENSG00000289874, EPC1, ENSG00000233825, EPC1-AS1, CCDC7, ENSG00000286409,
NRP1, ZNF248, ENSG00000236514, NCOA4, ASCC1, ANAPC16, SEC24C, LOC124902453, ZMIZ1-AS1, AL358613.2, ARMH3, LHPP, PKP3, CAVIN3, LOC101927825, DENND5A, RNU6ATAC33P, CTR9, GALNT18-AS1, DDB2, PATL1, TMEM258, FEN1, MIR611, VEGFB,
AP001453.1, ZNRD2, ENSG00000260233, RELA, RELA-DT, B4GAT1, B4GAT1-DT, CDK2AP2, ENSG00000289343, NADSYN1, RAB6A, AP002770.1, RAB30, RAB30-DT, PCF11, CREBZF, POGLUT3, DIXDC1, LINC02762, DPAGT1, TBCEL, SORL1, TIGAR, ENSG00000272921, CDCA3,
USP5, CLEC2B, GABARAPL1, GPRC5A, LINC01559, DERA, AEBP2, ERGIC2, SCAF11, ENSG00000289046, ENSG00000258017, BLOC1S1, ENSG00000258311, NAB2, DPY19L2, HMGA2, PHLDA1, ENSG00000257839, CSRP2, AC124784.1, E2F7, METTL25, CCDC59, TTC41P, HSP90B1,
MIR3652, UQCC6, POLR3B, TMEM263, TMEM263-DT, CORO1C, SSH1, FBXO21, ANAPC5, KDM2B, ENSG00000256742, LINC02985, RSRC2, KNTC1, GOLGA3, HMGB1, ENSG00000215486, RB1, RB1-DT, SPRYD7, SUGT1, SUGT1-DT, KLF5, ENSG00000280734, ENSG00000258457,
ENSG00000259132, RABGGTA, AL096870.6, AL096870.8, PSMA6, DORIP1, ENSG00000258633, MIS18BP1, MAP4K5, ATL1, ACTN1, DCAF5, ZFYVE1, AF111167.1, ENSG00000289340, DDX24, IFI27L1, YY1, RCOR1, FAN1, RPAP1, ADAM10, ENSG00000286897, PARP16, RNU6-1,
HEXA, HEXA-AS1, ENSG00000260729, IL16, RAMAC, RAB40C, MCRIP2, WDR90, ENSG00000228201, LINC01569, HMOX2, NMRAL1, ENSG00000291073, ZKSCAN2, ZKSCAN2-DT, NPIPB8, RUSF1, RUSF1-DT, ENSG00000259864, ZNF23, ENSG00000247324, DHODH, GLG1, GAN, ENSG00000289067,
ANKRD11, ANKRD11-AS2, MC1R, TSR1, ENSG00000289388, PAFAH1B1, MIR4521, SREBF1, MIEF2, ABHD15, TAF15, AC015849.2, PIGW, MYO19, ACACA, TADA2A, DUSP3, LSM12, GOSR2, ENSG00000261886, ENSG00000262633, ENSG00000263798, AC018521.2, LRRC59, RSAD1,
TOB1, TOB1-AS1, MRPS23, TANC2, AC005972.3, EIF4A3, ENSG00000279259, FOXK2, LPIN2, ENSG00000262001, TUBB6, AC090206.1, MALT1, MALT1-AS1, TXNL4A, RNF126, AC004156.1, APBA3, MRPL54, DPP9, CLPP, AC011491.3, CD320, ICAM1, PGLS,
PGLS-DT, CCDC124, RAB3A, GDF15, HNRNPL, TOMM40, ENSG00000267282, SYMPK, NOP53, ODAD1, FTL, MYADM, PRPF31, TFPT, ZSCAN22, LOC105372480, FAM110C, ENSG00000290112, PDIA6, ENSG00000228262, PRKD3, PRKD3-DT, SRSF7, GEMIN6, UGP2,
SERTAD2, CNRIP1, GMCL1, RNF181, ENSG00000288858, IMMT, AC009309.1, EIF2AK3-DT, KANSL3, TMEM87B, AC093675.1, FAM168B, QTMAN, RND3, METAP1D, NFE2L2, PRKRA, PJVK, ZC3H15, SGO2, BZW1, SPAG16, ENSG00000196096, DIRC3, CNPPD1,
RETREG2, GMPPA, AC053503.5, NUCLEOLIN, UBE2F, UBE2F-SCLY, GZF1, ZNF337, ENSG00000226465, ASXL1, ARFGEF2, ENSG00000236352, VAPB, LSM14B, ENSG00000289236, ENSG00000273812, ENSG00000289634, HSPA13, MIR155HG, CCT8, RIPK4, ENSG00000289513, ZBTB21, ZNF295-AS1, PEX26,
AC016027.1, ENSG00000288683, HIRA, YDJC, TPST2, CSNK1E, TTLL12, EDEM1, AC026202.2, AC026202.3, PRRT3-AS1, LIMD1, LRRC2-AS1, CELSR3, ENSG00000228350, DAG1, DUSP7, GNL3, PBRM1, ARL6, RMP64, NEPRO-AS1, TMEM39A, SEMA5B, CHCHD6,
TPRA1, MCM2, RAB7A, UBA5, ACAD11, MRPS22, U2SURP, U2SURP-AS1, LINC01014, ENSG00000275163, BCL6, LINC02026, ZNF141, ENSG00000251535, AC079140.6, MRFAP1, DHX15, UBA6, UBA6-DT, USO1, SMARCAD1, SMARCAD1-DT, TET2, MAML3, ZNF827,
AC092435.1, NADK2, RICTOR, ENSG00000289196, ENSG00000177738, ENSG00000251131, ZBTB35, CCL28, SREK1, AC025442.1, MARVELD2, HEXB, ENC1, ATG10, LYSMD3, SRA1, RELL2, HDAC3, LARP1, IL12B, ENSG00000249738, HMMR, NUDCD2, BOD1, SFXN1,
CANX, HMGB3P22, ZFP62, SERPINB6, TMEM14C, PHACTR1, NHLRC1, ENSG00000234816, H2BC3, H2BC6, ENSG00000283064, H3C7, ABT1, AL358933.1, ZSCAN16-AS1, ZSCAN9, PPP1R11, MRPS18B, PPP1R10, KIFC1, CUTA, SNRPC, TOMM6, CNPY3, ENSG00000287825,
ENSG00000231881, EFHC1, DST, ENSG00000231441, SMAP1, CYB5R4, KLHL32, HACE1, ENSG00000271099, REV3L, TRAF3IP2-AS1, RWDD1, ENSG00000289304, DCBLD1, MED23, ENPP3, HIVEP2, DNAAF5, GET4, ADAP1, INTS1, AC006483.2, HOXA11, HOXA11-AS, ENSG00000273961,
ENSG00000227014, NUDCD3, FASTKD4, RABGEF1P1, TBL2, GTF2I, GNAI1, CDK6, PUS7, IMMP2L, SMIM30, ENSG00000289630, NRF1, AC078846.1, LOC154761, LOC728743, CDK5, ZNF596, ENSG00000223508, AC004908.2, ENSG00000253695, PINX1, NRG1, DDHD2, AC084024.4,
FGFR1, UBE2V2, ENSG00000287230, TRAM1, LACTB2-AS1, LACTB2, XKR9, ENSG00000285579, TPD52, NBN, RNF19A, PABPC1, THEM6, LNCOC1, AC108002.1, PLEC, ADCK5, PPP1R16A, MLLT3, TESK1, CREB3, TLN1, MIR6853, ISCA1, TSTD2,
NCBP1, DNAJC25, DNAJC25-GNG10, LRRC37A5P, MIR181A2HG, GLE1, TBC1D13, LINC01503, SURF4, STKLD1, REXO4, TMEM250, SNHG7, TBL1X, SMS, ZFX, ZFX-AS1, PDK3, FTSJ1, SNX12, LOC101928335, CUL4B, MCTS1, RTL8C, LINC01409,
ENSG00000291215, RPL22, ESPN, PLEKHG5, TMEM51, TMEM51-AS1, DNAJC16, ENSG00000186301, CROCCP2, GALE, SRRM1, MTFR1L, AL020996.1, PAQR7, TMEM222, PPP1R8, ENSG00000286433, RCC1, TRNAU1AP, PTPRU, PHC2, ENSG00000233246, PSMB2, ADPRS, LSM10,
YBX1, ENSG00000285728, RNF220, ZSWIM5, ZFYVE9, TACSTD2, ENSG00000237352, NFIA, ANKRD13C, ANKRD13C-DT, HS2ST1, SELENOF, GTF2B, DIPK1A, ENSG00000289544, SLC44A3-AS1, TLCD4-RWDD3, AGL, SLC35A3, AC118553.1, ENSG00000283761, PRMT6, TMEM167B, TMEM167B-DT, AL356488.2,
SCARNA2, AMPD2, CEPT1, DRAM2, MAB21L3, LOC124904613, ACP6, RNVU1-21, MIR5087, VPS45, ENSG00000285184, ANP32E, RNU2-17P, GABPB2, LYSMD1, ENSG00000163156, THEM4, S100A16, CHTOP, ENSG00000271853, AL162258.2, ILF2, SLC50A1, ASH1L, MSTO1,
ASH1L-AS1, ETV3, SLAMF9, PPOX, ENSG00000290115, PRDX6-AS1, PRDX6, MRPS14, ENSG00000230124, RNF2, IVNS1ABP, ENSG00000273004, ENSG00000223847, AL606468.1, ATF3, RRP15, TP53BP2, ENSG00000288999, DEGS1, SRP9, RNA5S17, LNCATV, ENSG00000258082, HNRNPU, BX323046.1,
ZNF692, ZNF692-DT, PGBD2, LOC124902532, KIAA1217, THNSL1, AL160291.1, ARHGAP12, ZNF25, ZNF25-DT, ZNF37A, ENSG00000283930, ARHGAP22, BICC1, RHOBTB1, DDX21, MRPS16, ENSG00000227540, CHCHD1, ENSG00000288823, ENSG00000235924, ENSG00000226659, ENSG00000271880, ENSG00000272734, AL136982.7,
PANK1, PANK1-AS1, BTAF1, IDE, KIF11, SEC31B, OGA, KCNIP2-AS1, LDB1, ARL3, SFXN2, SH3PXD2A-AS1, ADD3, ADD3-AS1, TIAL1, FANK1, ADAM12, LOC124906938, PIK3C2A, SPTY2D1, FJX1, PHF21A, SLC39A13, SLC39A13-AS1, EEF1G,
ENSG00000289562, B3GAT3, TMEM223, MIR6514, MACROD1, STIP1, ENSG00000289486, RPS6KA4, CDC42EP2, EFEMP2, FOSL1, SART1, BANF1, EIF1AD, SF3B2, KDM2A, PPP1CA, TMEM134, RNF121, XNDC1N, XNDC1N-ZNF705EP-ALG1L9P, ARAP1, FCHSD2, PGM2L1, AP001085.1,
MIR548AL, SERPINH1, NDUFC2, NDUFC2-KCTD14, PANX1, YAP1, YAP1-DT, BIRC3, TMEM123, TMEM123-DT, AP003173.1, RBM7, C11orf71, ENSG00000255663, CADM1, SIDT2, ENSG00000289124, ENSG00000289553, CDON, MAGOHB, SMIM10L1, AC134349.1, DDX47, BCAT1, CCDC91,
AC022364.1, AMN1, AMN1-AS1, PUS7L, IRAK4, ENSG00000273015, LOC124902923, AMIGO2, DDN, DDN-AS1, KMT2D, TUBA1B, LIMA1, ATF1, TNS2-AS1, CSAD, ZNF740, AAAS, CALCOCO1, ENSG00000273049, ENSG00000289854, RPS26, AC034102.3, MYL6B, SPRYD4,
METTL1, EEF1AKMT3, ENSG00000257921, NUP107, LOC100507250, TBC1D15, RLIG1, DUSP6, AC010201.3, VEZT, FGD6, NUP37, PARPBP, PRDM4, ATXN2, ATXN2-AS, FBXW8, CIT, GCN1, PSMD9, ENSG00000256950, AC069503.4, CFAP251, ABCB9, OGFOD2,
ENSG00000256028, SBNO1, SBNO1-AS1, MIR8072, RAN, ZNF26, ZNF84, ZNF84-DT, ZNF891, ZNF10, ENSG00000256825, ZMYM2, ENSG00000234685, ENSG00000262619, STARD13, AL627232.1, SMAD9, ALG5, EXOSC8, MRPS31, TPT1, ENSG00000170919, KPNA3, AL136301.1, VPS36,
MIR17HG, ENSG00000203441, GGACT, RAB20, CHAMP1, NRL, DCAF11, MIA2, MIA2-AS1, SAV1, ENSG00000289866, TMX1, TIMM9, KIAA0586, TRMT5, SLC38A6, MAX, GPHN, ATP6V1D, EIF2S1, PLEKHH1, ARG2, COX16, MIDEAS, ANGEL1,
CIPC, ENSG00000259164, CCDC88C, CCDC88C-DT, LYSET, MOAP1, ENSG00000259066, AL158800.1, BCL11B, WARS1, WDR25, SNORD114-22, SNORD114-21, SNORD114-23, NIPA2, TUBGCP5, APBA2, NSMCE3, GCHFR, MAPDA, LCMT2, PDIA3, CATSPER2P1, SERF2, CTDSPL2,
ENSG00000259595, SHF, BLOC1S6, ENSG00000260170, SHC4, EID1, GALK2, TMOD3, MAPK6-DT, SLTM, MYO1E, VPS13C, ENSG00000259251, LACTB, USP3-AS1, SMAD6, PIAS1, ANP32A, ADPGK, ADPGK-AS1, SEMA7A, CYP1A1, COX5A, PPCDC, ENSG00000260483,
ENSG00000270919, MIR5572, AP3S2, RCCD1, ENSG00000258384, ARRDC4, ENSG00000259424, LINC02348, FBXL16, UQCC4, AC009065.5, PKD1, MIR3180-5, SRRM2, SRRM2-AS1, ZNF263, ENSG00000140650, TMEM186, AC087190.2, RRN3, ENSG00000260735, ABCC1, COQ7, COQ7-DT, ENSG00000258186,
USP31, SPNS1, ENSG00000261067, MAZ, AC009133.4, ZNF48, SEPHS2, SETD1A, AC135048.3, ZNF668, MT1X, ENSG00000259827, CIAPIN1, COQ9, KIFC3, ENSG00000260851, ENSG00000261227, AC009054.2, MIR5093, ACSF3, CDK10, LINC02166, MNT, ANKFY1, LOC105371508,
ACADVL, DLG4, WRAP53, TP53, CYB5D1, NAA38, ENSG00000280046, UBB, PLD6, RPL23A, SNORD42B, PHF12, ENSG00000277511, CDK12, ERBB2, NR1D1, ENSG00000279602, MPP2, G6PC3, ENSG00000261575, ENSG00000291018, CDK5RAP3, COX11, STXBP4, COIL,
AKAP1, AKAP1-DT, MSI2, ENSG00000286732, CUEDC1, USP32, DDX5, CEP95, LRRC37A3, AXIN2, ABCA5, SUMO2, WBP2, SEPTIN9, USP36, CBX8, YES1, AP000894.4, PTPRM, ANKRD12, NDUFV2-AS1, VAPA, SS18, DSC2, ENSG00000265888,
ZNF397, INO80C, ENSG00000267140, ENSG00000289891, ELP2, SLC39A6, ENSG00000288917, ARK2C, ENSG00000279354, MEX3C, RTTN, LOC105372180, CNDP2, ENSG00000266256, BSG, ENSG00000267751, FSTL3, CIRBP, NDUFS7, DAZAP1, RPS15, AC012615.1, GNA15-DT, MAP2K2, FEM1A,
AC005523.1, TICAM1, RPL36, NDUFA11, VMAC, ENSG00000267314, ENSG00000267740, MCOLN1, EVI5L, ELAVL1, ENSG00000289255, KEAP1, ILF3, ILF3-DT, SMARCA4, TRMT1, YJU2B, ENSG00000141858, USE1, MVB12A, AC010319.3, PDE4C, ENSG00000288837, ENSG00000226510, SDHAF1,
ZNF146, ZNF565, YIF1B, ENSG00000288919, HNRNPUL1, CCDC97, LOC105372401, ERF, PLAUR, ERCC1, ENSG00000279407, BAX, POLD1, ENSG00000228323, MIR935, ZNF470, ZNF470-DT, ZNF749, ZNF586, RPS5, MIR4754, CHMP2A, ENSG00000236790, RRM2, TMEM214,
KHK, MEMO1, BIRC6, SULT6B1, CEBPZOS, CYP1B1, CYP1B1-AS1, ZFP36L2, SRBD1, PRKCE, RHOQ, ATP6V1E2, PUS10, PEX13, USP34, USP34-DT, FAM161A, ENSG00000289247, LOC105369167, PNO1, DNAAF10, PPP3R1, AC017083.1, RAB11FIP5, AC010913.1,
FBXO41, INO80B, INO80B-WBP1, TCF7L1, PARTICL, RPIA, LOC105373496, TXNDC9, PDCL3, ENSG00000289077, CREG2, CCDC138, SFT2D3, UBXN4, SPOPL, ENSG00000228043, RIF1, FASTKD1, GAD1, AC079305.1, AC006460.1, SPATS2L, KCTD18, BZW1-AS1, CFLAR,
CASP8, NOP58, AC064836.3, CYP20A1, ENSG00000289294, FASTKD2, MDH1B, CT75, RNF228, RHBDD1, ENSG00000290086, AGAP1, PER2, ENSG00000283635, CROCC2, SOX12, PTPRA, CRLS1, MCM8-AS1, SNX5, MGME1, KAT14, PET117, FRG1CP, ENSG00000291100,
TM9SF4, MMP24OS, PHF20, RBL1, AL136172.1, FITM2, ZNF335, RIPOR3-AS1, ZFP64, ZNF217, PSMA7, SS18L1, ADRM1, EEF1A2, DNAJC5, UCKL1, TCEA2, MIR99AHG, ENSG00000156273, TTC3, PIGP, VPS26C, AP001412.1, AP001046.1, LINC01679,
RRP1, AATBC, UBE2G2, ENSG00000236519, MRPL40, KIAA1671, CRYBB2P1, SEC14L4, APOL2, MYH9, GCAT, SUN2, ACO2, PARVB, CERK, PLXNB2, HRH1, KAT2B, THRB, ENSG00000228791, AZI2, ZCWPW2, ENSG00000283563, ENSG00000287774, ULK4,
KIAA1143, KIF15, UCN2, IMPDH2, AC137630.3, GPX1, RHOA, TCTA, ENSG00000290318, SEMA3B, MIR6872, NPRL2, CYB561D2, ENSG00000272104, NISCH, GLT8D1, SPCS1, DCP1A, ENSG00000163602, CHMP2B, MIR4795, NFKBIZ, CD47, GTPBP8, AC074044.1,
QTRT2, CCDC191, B4GALT4, LRRC58, BTNL12P, EEFSEC, RUVBL1, ACAD9, ACAD9-DT, NME9, RAP2B, AC117394.2, SLC33A1, ENSG00000284952, LOC105374174, TIPARP, LINC00886, PPM1L, ENSG00000260572, GNB4, TTC14, TTC14-DT, MAP3K13, TMEM41A, TMEM41A-DT,
TPRG1, ENSG00000234076, P3H2, P3H2-AS1, MB21D2, PLAAT1, OPA1, EEF1A1P23, TM4SF19, ENSG00000273331, NCBP2, NCBP2AS2, UVSSA, NOP14, GRK4, STX18, STX18-AS1, JAKMIP1, C4orf50, JAKMIP1-DT, CPEB2, CPEB2-DT, LAP3, PACRGL, PI4K2B,
CHIC2, ENSG00000287534, UTP3, COPS4, HPSE, ENSG00000284968, TIFA, ARLN, SCOC, ENSG00000196951, RNF150, SMARCA5, ENSG00000245112, RPS3A, FHIP1A, FHIP1A-DT, FNIP2, LINC02268, ING2, SLC25A4, SNX25, TLR3, AC122719.3, MARCHF6, MARCHF6-DT,
TARS1, ENSG00000249572, SPEF2, PTGER4, ENSG00000289540, GPBP1, ENSG00000289152, RFESD, CAST, STARD4, STARD4-AS1, RAD50, SKP1, CDKL3, UBE2B, ENSG00000273345, DDX46, C5orf24, APBB3, SLC35A4, MIR6831, NR3C1, RPS14, ARL10, TMED9,
B4GALT7, MAML1, MGAT1, PSMG4, PPP1R3G, EDN1, MRS2, H4C2, H3C9P, HMGN4, H2BC13, H2AC13, ENSG00000217862, ENSG00000176998, MDC1, TUBB, MICA, ENSG00000288587, APOM, BAG6, CSNK2B, GPANK1, ENSG00000263020, C2, PPT2,
PPT2-EGFL8, LOC100507547, ENSG00000285085, MIR219A1, RPS10, RPS10-NUDT3, CUL9, ZNF318, ENSG00000287055, YIPF3, POLR1C, LINC01564, OGFRL1, CD109, CD109-AS1, PHIP, BCKDHB, TPBG, UBE3D, SNX14, RRAGD, ASCC3, ENSG00000260000, PREP, ENSG00000286084,
ATG5, RNU6-117P, SEC63, ENSG00000272476, SNX3, ENSG00000286562, TUBE1, FAM229B, CALHM6, KPNA5, SGK1, ARFGEF3, HEBP2, ENSG00000215878, LTV1, ULBP1, MTHFD1L, SYTL3, RNASET2, ENSG00000249141, LINC03014, LINC03015, SUN1, GPR146, EIF3B,
RNF216P1, RBAK, RBAK-RBAKDN, C1GALT1, GLCCI1, ENSG00000233108, CRPPA, SNX13, ENSG00000279048, HOXA4, ENSG00000278334, ENSG00000276496, ENSG00000225264, DPY19L2P3, ENSG00000188185, ENSG00000213642, ASL, BAZ1B, CLDN4, GTF2IRD2B, PMS2P3, ENSG00000290729, ENSG00000289059, SEMA3A, DMTF1,
DMTF1-AS1, TMEM243, SLC25A13, ZNF655, ENSG00000272647, ZSCAN25, RNU6-1136P, DPY19L2P2, DNAJC2, PSMC2, TES, CAV1, MET, IMPDH1, LINC-PINT, CALD1, KDM7A, KDM7A-DT, TMEM139, TPK1, CUL1, AC005229.4, ZNF398, ZNF425, RN7SL521P,
REPIN1, PRKAG2, LINC01003, INSIG1, INSIG1-DT, UBE3C, NCAPG2, ESYT2, DLC1, SORBS3, INTS9, HMBOX1, RNF122, AP3M2, AC103724.3, RDH10-AS1, LINC01607, RBIS, CFAP418, LRP12, EIF3H, UTP23, DERL1, MTSS1, ASAP1,
ZNF696, SLC33A2, KANK1, SMARCA2, PUM3, ENSG00000289552, SLC1A1, PTPRD, LURAP1L-AS1, FXN, ENSG00000285130, GCNT1, AGTPBP1, CDK20, CENPP, NOL8, IPPK, CARD19, LOC101927993, ERCC6L2-AS1, ERCC6L2, CDC14B, TRMO, AL499604.1, TGFBR1,
NR4A3, RAD23B, KLF4, LOC100288416, ECPAS, RNF183, NEK6, ZER1, ABL1, RXRA, NOTCH1, NALT1, MIR4674, PPEF1, RBM3, AC115618.1, TCEAL4, MORF4L2, ENSG00000231154, ALG13, SOWAHD, C1GALT1C1, ENSG00000232599, HPRT1, CMC4,
BRCC3, ISG15, SDF4, B3GALT6, AURKAIP1, VWA1, LINC01770, ATAD3B, SSU72, SSU72-AS1, GNB1, GNB1-DT, PEX10, LRRC47, LINC01134, KCNAB2, AL031848.1, NOL9, TAS1R1, CAMTA1, ENSG00000237436, H6PD, PIK3CD-AS2, DFFA, VPS13D,
DDI2, LINC02783, SH2D5, AL663074.1, USP48, HSPG2, ZBTB40, KDM1A, TEX46, LOC107984928, DHDDS, RPS6KA1, ENSG00000289452, SLC9A1, ATP5IF1, ENSG00000290123, SNHG12, SNORA16A, YTHDF2, ENSG00000289291, AL009181.1, MATN1-AS1, ENSG00000290045, MTMR9LP, NHSL3,
S100PBP, YARS1, THRAP3, MEAF6, SF3A3, LOC130932201, MFSD2A, ZFP69B, ZFP69B-DT, NFYC, ENSG00000272145, LOC107984948, RNU5D-1, PIK3R3, BEND5, TXNDC12, BTF3L4, ORC1, PRPF38A, COA7, IFT25, LRRC42, DHCR24, ENSG00000233203, AC096536.2,
PATJ, ENSG00000271200, ITGB3BP, EFCAB7, LRRC40, SRSF11, LRRIQ3, FPGT, FPGT-TNNI3K, FUBP1, DNAJB4, AC103591.3, ADGRL2, CDC7, RPAP2, GLMN, GCLM, RWDD3, RWDD3-DT, FRRS1, EEIG2, GPSM2, PSRC1, PSMA5, DCLRE1B,
AP4B1, NRAS, CSDE1, SIKE1, AL136376.1, PHGDH, RNVU1-19, AC253572.2, RNVU1-15, RNVU1-14, AC245014.3, AC245014.1, PIAS3, RNVU1-6, ENSG00000233396, AC239799.2, PRKAB2, ENSG00000180867, AC242426.2, CHD1L, RNVU1-27, AC242842.1, ENSG00000284964, LINC00869, H2BC18
